Relations of Homo sapiens CYP4F2 in curated interaction databases, through Pathway Commons

CYP4F2 interacts with ABL1 (IntAct) [PMID 17474147]; AQP6 (IntAct/BioGRID) [PMID 32296183]; CD177 (IntAct) [PMID 21193407]; CPLX4 (IntAct/BioGRID) [PMID 32296183]; CREB3 (IntAct/BioGRID) [PMID 25910212]; CREB3L1 (IntAct/BioGRID) [PMID 32296183]; CYP4F12 (IntAct/BioGRID) [PMID 28514442, 33961781]; DNAJC1 (IntAct/BioGRID) [PMID 32296183]; EBP (IntAct/BioGRID) [PMID 32296183]; ELOVL4 (IntAct/BioGRID) [PMID 32296183]; ERGIC3 (IntAct/BioGRID) [PMID 32296183]; FAM210B (IntAct/BioGRID) [PMID 32296183]; FCER1G (BioGRID) [PMID 32296183]; FGF18 (BioGRID) [PMID 10660572]; FYN (IntAct) [PMID 17474147]; GJA8 (IntAct/BioGRID) [PMID 32296183]; GRB2 (IntAct) [PMID 17474147]; HNF4A (BIND) [PMID 14988562]; HSD17B13 (IntAct/BioGRID) [PMID 32296183]; JAGN1 (IntAct/BioGRID) [PMID 32296183]; LEPROTL1 (IntAct/BioGRID) [PMID 32296183]; MMD (IntAct/BioGRID) [PMID 32296183]; MTIF3 (IntAct/BioGRID) [PMID 32296183]; MUC1 (IntAct/BioGRID) [PMID 32296183]; NCK1 (IntAct) [PMID 17474147].
CYP4F2 interacts with PGRMC2 (IntAct/BioGRID) [PMID 32296183]; PLEKHO1 (IntAct/BioGRID) [PMID 32296183]; REEP2 (IntAct/BioGRID) [PMID 32296183]; REEP4 (IntAct/BioGRID) [PMID 32296183]; RETREG3 (IntAct/BioGRID) [PMID 32296183]; ROM1 (IntAct) [PMID 32296183]; SCN3B (IntAct/BioGRID) [PMID 32296183]; SDHAF2 (IntAct/BioGRID) [PMID 32296183]; SLC10A6 (IntAct/BioGRID) [PMID 32296183]; SLC17A8 (IntAct/BioGRID) [PMID 32296183]; SLC19A3 (IntAct/BioGRID) [PMID 32296183]; SLC2A13 (IntAct/BioGRID) [PMID 32296183]; SPAG4 (IntAct) [PMID 32296183]; SRC (IntAct) [PMID 17474147]; THAP4 (IntAct/BioGRID) [PMID 32296183]; TLCD4 (IntAct/BioGRID) [PMID 32296183]; TM4SF19 (IntAct/BioGRID) [PMID 32296183]; TMEM51 (IntAct/BioGRID) [PMID 32296183]; TMEM82 (BioGRID) [PMID 32296183]; TMX2 (IntAct/BioGRID) [PMID 32296183]; TSPAN31 (IntAct) [PMID 32296183]; UBE2I (BioGRID) [PMID 32296183]; UGT2B7 (IntAct) [PMID 24366439]; ZDHHC15 (IntAct) [PMID 32296183].